GO term: DNA polymerase processivity factor activity
Species: Bos taurus
Database: Gene Ontology annotations
Description: An enzyme regulator activity that increases the processivity of polymerization by DNA polymerase, by allowing the polymerase to move rapidly along DNA while remaining topologically bound to it.
Identifier: GO:0030337
Synonyms: processivity clamp
Parent terms: is a enzyme activator activity
Aspect: molecular function
Evidence codes: IBA biological aspect of ancestor; IEA electronic annotation; ISS sequence or structural similarity

Genes annotated directly (2):
- PCNA (proliferating cell nuclear antigen): enables, IEA; IBA
- POLG2 (DNA polymerase gamma 2, accessory subunit): enables, IEA; ISS; IBA
